Gene set: snrna transcription
Species: Homo sapiens
Database: Harmonizome dataset GO Biological Process Annotations
Description: The synthesis of small nuclear RNA (snRNA) from a DNA template. (Gene Ontology, GO_0009301)
Link: http://amigo.geneontology.org/amigo/term/GO:0009301
Set type: biological process
Association: gene-biological process associations from curated gene annotations
Measurement: association by literature curation

Genes (10):
ELL, ELL2, ELL3, ICE1, ICE2, RPAP2, SNAPC2, SNAPC3, SNAPC4, ZC3H8
